# striated muscle contraction

Organism: Homo sapiens
Source: Harmonizome dataset GO Biological Process Annotations 2023
Set type: biological process
Association: gene-biological process associations from curated gene annotations
Measurement: association by literature curation

A process in which force is generated within striated muscle tissue, resulting in the shortening of the muscle. Force generation involves a chemo-mechanical energy conversion step that is carried out by the actin/myosin complex activity, which generates force through ATP hydrolysis. Striated muscle is a type of muscle in which the repeating units (sarcomeres) of the contractile myofibrils are arranged in registry throughout the cell, resulting in transverse or oblique striations observable at the level of the light microscope. (Gene Ontology, GO_0006941)

Genes (58):
ALDOA, ARHGEF11, ATP1A2, ATP1B1, CASQ2, CCDC78, CHRNA1, CSRP3, DMD, DTNA, GAA, GRK2, JSRP1, KCNE5, KCNH2, KCNQ1, KLHL41, LMOD3, MYBPC3, MYH3, MYH6, MYH7, MYH7B, MYH8, MYL2,
MYL3, MYL4, MYLK2, NOS1, PGAM2, PIK3CA, PVALEF, RCSD1, RYR1, RYR2, RYR3, SCN1B, SCN2B, SCN3B, SCN4B, SCN5A, SLC8A1, SMPX, STAC, STAC2, STAC3, TAFAZZIN, TCAP, TNNC1, TNNC2,
TNNI1, TNNI2, TNNI3, TNNT1, TNNT2, TNNT3, TPM1, TTN

Link: http://amigo.geneontology.org/amigo/term/GO_0006941
